Organism: Homo sapiens
Source: Harmonizome dataset HMDB Metabolites of Enzymes
Set type: metabolite
Association: protein-metabolite associations by manual literature curation
Measurement: association by literature curation

Genes (34):
CPT1B, P4HB, APOA1, PNLIP, DGAT2, CPT2, CPT1A, APOA5, MOGAT2, LIPF, LIPA, DGAT1, LIPG, MOGAT3, APOB, CD36, MTTP, LIPC, PNPLA4, LIPE, CEL, MOGAT1, CES1, APOA4, APOE,
PNLIPRP2, PNPLA3, APOC3, PLB1, LPL, SLC27A1, MGLL, PNLIPRP1, CETP

Gene list: TG(20:3(5Z,8Z,11Z)/20:5(5Z,8Z,11Z,14Z,17Z)/24:1(15Z))
Link: http://www.hmdb.ca/metabolites/HMDB51339
